Organism: Rattus norvegicus
Source: Gene Ontology annotations
Aspect: molecular function
Evidence codes: EXP inferred from experiment; IBA biological aspect of ancestor; IDA direct assay; IEA electronic annotation; IMP mutant phenotype; ISO sequence orthology; TAS traceable author statement

Genes annotated directly (2):
- Aldh1l1: enables, IMP PMID:10585460; TAS PMID:14729668; EXP PMID:17302434; EXP PMID:17884809; 5 more
- Aldh1l2: enables, IEA; IBA; ISO

GO term: formyltetrahydrofolate dehydrogenase activity
Catalysis of the reaction: 10-formyltetrahydrofolate + H2O + NADP+ = (6S)-5,6,7,8-tetrahydrofolate + CO2 + H+ + NADPH.
Identifier: GO:0016155
Parent terms: is a oxidoreductase activity, acting on the CH-NH group of donors, NAD or NADP as acceptor
